# cellular response to vitamin D (GO:0071305)

Organism: Homo sapiens
Source: miEAA, GO Annotations indirect mature

microRNAs (30):
hsa-miR-10a-5p hsa-miR-10b-5p hsa-miR-125b-5p hsa-miR-1260b hsa-miR-127-3p hsa-miR-1343-5p hsa-miR-146a-5p hsa-miR-146b-5p hsa-miR-206 hsa-miR-26b-5p hsa-miR-27a-3p hsa-miR-27a-5p hsa-miR-3150a-3p hsa-miR-3175 hsa-miR-328-3p hsa-miR-335-5p hsa-miR-4292 hsa-miR-4667-5p hsa-miR-4700-5p hsa-miR-504-5p hsa-miR-582-3p hsa-miR-6763-5p hsa-miR-6791-5p hsa-miR-6825-5p hsa-miR-6852-5p
hsa-miR-6878-5p hsa-miR-7153-5p hsa-miR-744-5p hsa-miR-8089 hsa-miR-939-5p
